GO Cellular Component Annotations 2025
Organism: Homo sapiens
Source: Harmonizome
curated annotations of genes with cellular components

PGM5 (spot adherens junction; A small cell-cell adherens junction assembled during the cellularization stage of insect embyrogenesis; spot adherens junctions later fuse to form the zonula adherens. (Gene Ontology, GO_0005914))
BCL3, NFKB2 (Bcl3/NF-kappaB2 complex; A protein complex containing one Bcl protein and one or more copies of NF-kappaB2; formation of complexes of different stoichiometry depends on the Bcl3:NF-kappaB2 ratio, and allow Bcl3 to exert different regulatory effects on NF-kappaB2-dependent transcription. (Gene Ontology, GO_0033257))
KMT5A (polytene chromosome; A type of chromosome in a polyploid cell, formed when multiple copies of homologous chromosomes are aligned side by side to give a giant chromosome in which distinct chromosome bands are readily visible. (Gene Ontology, GO_0005700))
AKAP5, RAB11A, STX12, ZDHHC2 (postsynaptic recycling endosome)
CLASP2, PDE4DIP (cortical microtubule plus-end)
LYRM4 (L-cysteine desulfurase complex; A protein complex capable of cysteine desulfurase activity decomposing L-cysteine to L-alanine and sulfur. It belongs to a ubiquitous family of pyridoxal 5-phosphate (PLP)-dependent enzymes. In E. coli it consists of a SufS dimer. (Gene Ontology, GO_1990221))
COBL, VCL (terminal web)
CENPA, H2AC4, H2BC11, H4C15 (CENP-A containing nucleosome; A form of nucleosome located only at the centromere, in which the histone H3 is replaced by the variant form CENP-A (sometimes known as CenH3). (Gene Ontology, GO_0043505))
IQGAP1, MAGI2, NPHS1, NPHS2, PODXL (slit diaphragm; A specialized cell-cell junction found between the interdigitating foot processes of the glomerular epithelium (the podocytes) in the vertebrate kidney, which is adapted for facilitating glomerular filtration. (Gene Ontology, GO_0036057))
ST3GAL1 (Golgi trans cisterna membrane)
BORCS5, KIF15, KIF3B (plus-end kinesin complex; Any complex that includes a dimer of molecules from the kinesin superfamily and any associated proteins, and moves towards the plus end of a microtubule. (Gene Ontology, GO_0005873))
CUL4B, DDB1, DDB2, DTL, RBX1 (Cul4B-RING E3 ubiquitin ligase complex; A ubiquitin ligase complex in which a cullin from the Cul4B subfamily and a RING domain protein form the catalytic core; substrate specificity is conferred by unknown subunits. (Gene Ontology, GO_0031465))
EIF4EBP2, FMR1, UHMK1 (neuronal ribonucleoprotein granule; A ribonucleoprotein complex that is found in the cytoplasm of axons and dendrites, and transports translationally silenced mRNAs to dendritic synapses, where they are released and translated in response to specific exogenous stimuli. (Gene Ontology, GO_0071598))
CALCR, RAMP3 (amylin receptor complex 3)
MPEG1 (phagolysosome membrane; The lipid bilayer surrounding a phagolysosome. (Gene Ontology, GO_0061474))
DRD1, DRD2, GRM1 (G protein-coupled receptor complex)
CD34 (glomerular endothelium fenestra; A large plasma membrane-lined circular pore that perforates the flattened glomerular endothelium and, unlike those of other fenestrated capillaries, is not spanned by diaphragms; the density and size of glomerular fenestrae account, at least in part, for the high permeability of the glomerular capillary wall to water and small solutes. (Gene Ontology, GO_0036053))
EQTN, FAM170B, SPACA4 (outer acrosomal membrane; The acrosomal membrane region that underlies the plasma membrane of the sperm. This membrane fuses with the sperm plasma membrane as part of the acrosome reaction. (Gene Ontology, GO_0002081))
EGFR, SHC1 (Shc-EGFR complex; A protein complex that contains the epidermal growth factor receptor (EGFR) and the adaptor protein Shc, and is involved in linking EGFR activation to the p21-Ras pathway. (Gene Ontology, GO_0070435))
ATP2B3, DAB2IP (parallel fiber; A parallel fiber results from the bifurcation of a cerebellar granule cell axon in the molecular layer into two diametrically opposed branches, that are oriented parallel to the long axis of the folium. (Gene Ontology, GO_1990032))
GRIPAP1 (postsynaptic early endosome membrane)
NAA10, NAA11, NAA15, NAA16, NAA50 (NatA complex; A conserved complex that catalyzes the transfer of an acetyl group to an N-terminal Ser, Ala, Gly, or Thr residue of a protein acceptor molecule. In Saccharomyces the complex includes Nat1p and Ard1p, and may contain additional proteins. (Gene Ontology, GO_0031415))
DHDDS, NUS1, PDSS1, PDSS2 (polyprenyl diphosphate synthase complex)
ARHGAP1, CLTCL1, KDR, NRP1, PTPN1 (sorting endosome; A multivesicular body surrounded by and connected with multiple tubular compartments with associated vesicles. (Gene Ontology, GO_0097443))
EME1, EME2, MUS81, SLX4 (Holliday junction resolvase complex; A protein complex that mediates the conversion of a Holliday junction into two separate duplex DNA molecules; the complex includes a single- or multisubunit helicase that catalyzes the extension of heteroduplex DNA by branch migration and a nuclease that resolves the junction by nucleolytic cleavage. (Gene Ontology, GO_0048476))
GLYAT (catalase complex)
FKBP1A, RTN2, RYR1 (terminal cisterna; The portion of sarcoplasmic reticulum devoted to calcium ion storage and calcium ion release. (Gene Ontology, GO_0014802))
NFKB1, RELA (NF-kappaB p50/p65 complex; A heterodimer of NF-kappa B p50 and p65 subunits. (Gene Ontology, GO_0035525))
DPH1, DPH2 (2-(3-amino-3-carboxypropyl)histidine synthase complex)
COL14A1, KAZALD1, VIT (interstitial matrix; A type of extracellular matrix found in interstitial connective tissue, characterized by the presence of fibronectins, proteoglycans, and types I, III, V, VI, VII and XII collagens. (Gene Ontology, GO_0005614))
